Organism: Homo sapiens
Source: MSigDB 2026.2.Hs, GO biological process

Members (8):
- ALOX5 (arachidonate 5-lipoxygenase)
- EPHA4 (EPH receptor A4)
- EFNB2 (ephrin B2)
- MIR92A1 (microRNA 92a-1)
- ZDHHC21 (zDHHC palmitoyltransferase 21)
- SLC39A8 (solute carrier family 39 member 8)
- KLF4 (KLF transcription factor 4)
- TNF (tumor necrosis factor)

Gene set: GOBP_LEUKOCYTE_ADHESION_TO_ARTERIAL_ENDOTHELIAL_CELL
leukocyte adhesion to arterial endothelial cell
Exact source: GO:0061757
